decreased histone H2B-K119 ubiquitination during vegetative growth
Schizosaccharomyces pombe, PomBase single-locus phenotype annotations

A cellular process phenotype observed in the vegetative growth phase of the life cycle in which ubiquitination of lysine at position 119 of histone H2B occurs to a lower extent than normal. Lysine 119 corresponds to the conserved C-terminal lysine of H2B.

Identifier: FYPO:0007386
Synonyms: decreased histone H2B conserved C-terminal lysine ubiquitination during vegetative growth; reduced histone H2B-K119 ubiquitination during vegetative growth
Parent terms: is a abnormal histone H2B-K119 ubiquitination during vegetative growth
Child terms with annotated genes: decreased histone H2B-K119 ubiquitination at double-strand break site during vegetative growth (1)

Genes whose perturbation gives this phenotype (3):
- prf1 (RNA polymerase II-associated Paf1 complex protein): prf1delta472 (partial_amino_acid_deletion, Not assayed or wild type, Western blot assay) PMID:32366382; prf1delta345 (partial_amino_acid_deletion, Not assayed or wild type, Western blot assay) PMID:32366382; prf1delta458 (partial_amino_acid_deletion, Not assayed or wild type, Western blot assay) PMID:32366382
- spt5 (DSIF transcription elongation factor complex subunit Spt5): spt5delta-CTR (partial_amino_acid_deletion, Not assayed or wild type, Western blot assay) PMID:32366382; spt5-CTD-T1A(7) (amino_acid_insertion_and_deletion, Not assayed or wild type, Western blot assay) PMID:32366382
- htb1 (histone H2B Htb1): htb1-G52D (amino_acid_mutation, Not assayed or wild type, Western blot assay) PMID:40402811; htb1-G52D (amino_acid_mutation, Not assayed or wild type, Western blot assay) PMID:38718864; htb1-P102L (amino_acid_mutation, Not assayed or wild type, Western blot assay) PMID:40402811; 6 more
